GO term: negative regulation of macrophage derived foam cell differentiation
Species: Macaca mulatta
Database: Gene Ontology annotations
Description: Any process that decreases the rate, frequency or extent of macrophage derived foam cell differentiation. Macrophage derived foam cell differentiation is the process in which a macrophage acquires the specialized features of a foam cell. A foam cell is a type of cell containing lipids in small vacuoles and typically seen in atherosclerotic lesions, as well as other conditions.
Identifier: GO:0010745
Parent terms: is a regulation of macrophage derived foam cell differentiation; is a negative regulation of cell differentiation
Regulates: negatively regulates macrophage derived foam cell differentiation
Aspect: biological process
Evidence codes: IEA electronic annotation; ISS sequence or structural similarity

Genes annotated directly (1):
- ADIPOQ (adiponectin, C1Q and collagen domain containing): involved in, IEA; ISS

Genes annotated directly: involved in, IEA (8):
- ITGB3 (integrin subunit beta 3)
- ABCA5 (ATP binding cassette subfamily A member 5)
- NFKBIA (NFKB inhibitor alpha)
- NR1H3 (nuclear receptor subfamily 1 group H member 3)
- ITGAV (integrin subunit alpha V)
- PPARA (peroxisome proliferator activated receptor alpha)
- CRP (C-reactive protein)
- NR1H2 (nuclear receptor subfamily 1 group H member 2)
